Organism: Homo sapiens
Source: Enrichr library BioPlex 2017
Set type: proteins that physically interact with the named protein or belong to its complex
Resource: http://bioplex.hms.harvard.edu/

Genes (10):
CSNK1G3, GNAZ, EFR3A, PTPRG, EEPD1, ERICH5, GNAQ, SRC, EPB41L1, NCAM1

Gene set: ISG20
